Enterococcus faecalis EnGen0310 = MMH594: curated Gene Ontology annotations
Source: UniProt-GOA
Evidence codes: IDA direct assay

L-dopa catabolic process (biological process, GO:0120575)
- tyrDC (L-tyrosine decarboxylase): involved in, IDA PMID:31196984

L-dopa decarboxylase activity (molecular function, GO:0036468)
- tyrDC: enables, IDA PMID:31196984

tyrosine decarboxylase activity (molecular function, GO:0004837)
- tyrDC: enables, IDA PMID:31196984
